# Pfeiffer syndrome type 1

Organism: Homo sapiens
Source: GenCC gene-disease validity submissions

Genes (2):
- FGFR2 (fibroblast growth factor receptor 2): supportive (autosomal dominant, Orphanet) PMID:20301628
- FGFR1 (fibroblast growth factor receptor 1): definitive (autosomal dominant, ClinGen) PMID:7874169 PMID:10861678; supportive (autosomal dominant, Orphanet) PMID:20301628; strong (autosomal dominant, PanelApp Australia) PMID:7874169

Identifier: MONDO:0019659
